# common bile duct neoplasm

Organism: Drosophila melanogaster
Source: Alliance of Genome Resources disease annotations
Evidence codes: IEA electronic annotation

Tumor or cancer of the COMMON BILE DUCT including the AMPULLA OF VATER and the SPHINCTER OF ODDI.

Associated genes (6):
- sn (singed): marker via orthology, IEA based on FSCN1 (Hsa)
- Muc12Ea (Mucin 12Ea): marker via orthology, IEA based on MUC1 (Hsa)
- CG31115 (uncharacterized protein): marker via orthology, IEA based on MTAP (Hsa)
- Muc11A (Mucin 11A): marker via orthology, IEA based on MUC1 (Hsa)
- Hml (Hemolectin): marker via orthology, IEA based on MUC5AC (Hsa)
- Mtap (Methylthioadenosine phosphorylase): marker via orthology, IEA based on MTAP (Hsa)

Identifier: DOID:4608
Synonyms: common bile duct neoplasms; neoplasm of common bile duct
Parent terms: is a biliary tract benign neoplasm; is a common bile duct disease; is a Bile Duct Neoplasms
